Gene set: SIS1
Organism: Saccharomyces cerevisiae
Source: Enrichr library PPI Hub Proteins
Set type: proteins that physically interact with the named protein or belong to its complex
Resource: http://amp.pharm.mssm.edu/X2K

Genes (507):
ABF1 ACE2 ADE17 ADR1 ADY3 AFT1 AHA1 AIM21 AIM46 AIP1 AKR2 ALD4 ALG14 ALO1 AMA1 APA2 APD1 APL4 APN1 ARA1 ARC40 ARF3 ARO10 ARO8 ARP4
ARP5 ARP6 ASF1 ASG1 ASI2 ASI3 ASN1 ASP1 ATG17 ATG32 ATP25 AUS1 AYT1 AZF1 BCH1 BCH2 BCK1 BCY1 BDF1 BDH2 BMH2 BNR1 BOI1 BOS1 BRE2
BRE5 BUB1 BUB3 BUD27 BUD3 BUD9 BUL1 BYE1 CAF40 CAR2 CBK1 CBR1 CCR4 CCS1 CCT3 CCT4 CCT6 CCT8 CDC24 CDC34 CDC37 CDC39 CDC4 CEX1 CFT1
CHC1 CHD1 CHS5 CIC1 CIN1 CIN8 CIS1 CKA2 CKB1 CKB2 CLB1 CMD1 CNS1 COG7 COG8 COP1 COS9 CPR4 CPR7 CRF1 CSE1 CSM3 CSN9 CTF8 CTM1
CTS1 CUR1 CWC25 CYS4 DBP2 DBP7 DIA2 DIG1 DOP1 DPL1 DST1 EAF1 EAF7 ECM14 ECM16 ECM18 ECM2 ECM22 ECM29 ECM30 EFT1 ELC1 ELF1 EMP24 ERB1
ERV29 ESC1 FAB1 FAR1 FAR11 FAR7 FBA1 FHL1 FIG2 FIP1 FKH1 FLO8 FMT1 FOL2 FPR3 FRE8 FRS1 GCD6 GIM4 GIM5 GIP4 GLC3 GLC7 GLK1 GLN1
GLN4 GLT1 GLY1 GND1 GPB1 GPM1 GPP1 GSM1 GSY1 GSY2 GYP5 HAA1 HCA4 HCM1 HFD1 HGH1 HHT1 HIR2 HIR3 HNT3 HOF1 HOS1 HRB1 HRD1 HRK1
HRT3 HSL1 HSL7 HSP42 HSP82 HTB2 HTS1 IDP1 IKS1 ILV2 IME2 IML1 IML3 INP51 INP54 IPP1 IQG1 IRC21 IRC22 IRC4 IRC8 ISC1 ISN1 JHD2 KAP120
KRE5 KTI11 LAG2 LCP5 LIA1 LRO1 LSM8 LSP1 LTE1 LYS14 LYS2 MAG2 MAK10 MAL32 MCM3 MDH3 MDS3 MED4 MEF2 MEK1 MES1 MET1 MET2 MET30 MET5
MET6 MIC19 MKS1 MMF1 MNT2 MPA43 MRE11 MRP13 MRP4 MRP8 MRPL35 MRPS28 MSC6 MSH1 MSS116 MSS4 MTF1 MTR3 MTR4 MVP1 MYO2 MYO5 NAB2 NAN1 NAP1
NAT1 NCP1 NDC80 NEJ1 NET1 NGG1 NGR1 NIP100 NMD2 NOC3 NPL3 NRG2 NSE3 NSE4 NTE1 NUD1 NUP145 OAC1 OMS1 OSM1 OXP1 OYE2 PAK1 PAP1 PAP2
PCI8 PCL6 PER33 PET18 PEX1 PEX30 PEX32 PFA3 PFK26 PIB2 PKC1 PKH3 PMT1 POL1 POP2 PPN1 PRE7 PRE8 PRK1 PRP11 PRP40 PRP43 PRP6 PRS3 PRT1
PSK2 PSR1 PTC2 PTC5 PTC6 PUF6 PWP2 PYK2 QNS1 RAD23 RAD28 RAD4 RAD50 RAD53 RAP1 RCF1 RCO1 RDI1 RDR1 REC8 RET2 REV3 RFA1 RFA2 RIC1
RIF2 RIM101 RIM13 RIT1 RIX7 RNR1 RNR4 ROD1 ROM1 ROM2 ROT1 ROT2 RPB2 RPC31 RPC34 RPD3 RPF2 RPG1 RPL15B RPN3 RPN8 RPO41 RPP2A RPS0A RRI1
RRN9 RRP17 RRP5 RRP9 RSC1 RSC58 RSC9 RTG2 RTR1 RTT103 SAC6 SCC4 SCP160 SCS3 SCW11 SDH1 SDT1 SEC1 SEC10 SEC15 SEC27 SEC28 SEC7 SEM1 SEN1
SET3 SEY1 SFI1 SGD1 SGT1 SHC1 SHM2 SHP1 SIF2 SIP3 SIP4 SIS1 SIW14 SKG3 SKI2 SKI7 SKO1 SKS1 SLA1 SLI15 SLT2 SLX9 SLY1 SMC2 SML1
SNF2 SNT1 SNU114 SNU56 SOF1 SOH1 SOK1 SPC98 SPP381 SPT16 SPT7 SRB5 SRM1 SRP40 SSA1 SSA2 SSB1 SSB2 SSE1 STB5 STB6 STE12 STE20 STI1 STM1
STU2 SUI1 SUM1 SWI1 SWM2 SYF1 TAE1 TAF6 TAF8 TAH1 TAL1 TEC1 TEF1 TEN1 TFC1 TGL1 TGL5 THI6 THS1 TIF3 TIF4631 TLG2 TMA22 TMA46 TOM1
TOP1 TOP3 TOR1 TPD3 TPI1 TRA1 TRM2 TRM44 TRR1 TRS31 TRS65 TSC11 TUB1 TUB3 TYE7 TYW1 UBA1 UBP1 UBP10 UBP12 UBP13 UBP15 UBP16 UBP2 UBP7
UBP8 UBR1 UFD2 UFD4 ULS1 URA7 URC2 USO1 UTP13 UTP23 VAN1 VAS1 VID22 VOA1 VPH1 VPS36 VPS8 VTH1 WHI2 WHI4 WRS1 YAR1 YCT1 YDJ1 YEF3
YHB1 YKU80 YPT53 YTA6 YTM1 ZDS1 ZDS2
